Organism: Homo sapiens
Source: TISSUES (Jensen lab), knowledge channel; confidence from 1 to 5
Aspect: BrendaTissueOBO

Genes annotated directly (1):
- DVL1 (dishevelled segment polarity protein 1): confidence 4, UniProtKB-RC

Term: sympathetic chain
Either of the pair of ganglionated longitudinal cords of the sympathetic nervous system of which one is situated on each side of the spinal column.
Identifier: BTO:0001834
Parent terms: part of sympathetic nervous system
Child terms with annotated genes: sympathetic ganglion (1)
